# regulation of macrophage activation

Organism: Sus scrofa
Source: Gene Ontology annotations
Aspect: biological process
Evidence codes: IBA biological aspect of ancestor; IEA electronic annotation

Any process that modulates the frequency or rate of macrophage activation.

Genes annotated directly (1):
- SHPK (sedoheptulokinase): involved in, IBA; IEA

Genes annotated directly: involved in, IEA (4):
- MFHAS1 (multifunctional ROCO family signaling regulator 1)
- MYO18A (myosin XVIIIA)
- PJA2 (praja ring finger ubiquitin ligase 2)
- PLA2G10

Further genes annotated to more specific terms (26):
BPI, CALHM2, CD200, CEBPA, CST7, FAM76B, HAVCR2, HSPD1, IL13, IL33, IL33R, LBP, LOC100517427, NR1D1, NR1H3, SPHK1, STAP1, TAFA3, THBS1, TLR4, TLR6, TNIP2, TREM2, TTBK1, VSIG4,
WNT5A

Identifier: GO:0043030
Synonyms: regulation of macrophage polarization
Parent terms: is a regulation of leukocyte activation
Regulates: regulates macrophage activation
Child terms with annotated genes: negative regulation of macrophage activation (9); positive regulation of macrophage activation (16); regulation of microglial cell activation (8)
